# PARP14

Organism: Homo sapiens
Source: Harmonizome dataset Pathway Commons Protein-Protein Interactions
Set type: interacting protein
Association: protein-protein associations from low-throughput or high-throughput protein-protein interaction data
Measurement: association by data aggregation

poly (ADP-ribose) polymerase family, member 14. Poly(ADP-ribosyl)ation is an immediate DNA damage-dependent posttranslational modification of histones and other nuclear proteins that contributes to the survival of injured proliferating cells. PARP14 belongs to the superfamily of enzymes that perform this modification (Ame et al., 2004 [PubMed 15273990]).[supplied by OMIM, Mar 2008] (NCBI Entrez Gene Database, 54625)

Genes (13):
- CUL2 (cullin 2)
- DTX3L (deltex E3 ubiquitin ligase 3L)
- FCER2 (Fc epsilon receptor II)
- GPI (glucose-6-phosphate isomerase)
- HDAC2 (histone deacetylase 2)
- HDAC3 (histone deacetylase 3)
- IKBKG (inhibitor of nuclear factor kappa B kinase regulatory subunit gamma)
- PARP9 (poly(ADP-ribose) polymerase family member 9)
- RPA1 (replication protein A1)
- RPA2 (replication protein A2)
- RPA3 (replication protein A3)
- STAT6 (signal transducer and activator of transcription 6)
- UBC (ubiquitin C)

Link: http://www.ncbi.nlm.nih.gov/gene/54625
